interleukin-4 receptor complex
Homo sapiens, Enrichr library Jensen COMPARTMENTS

Set type: proteins located in a subcellular compartment
Resource: http://compartments.jensenlab.org/

Genes (48):
CCL11, CCL7, CD19, CD40, CMA1, CSF3R, FCER2, FCGR2B, FES, FLT3LG, GLS, GP9, HAND2, HGS, IL13, IL13RA1, IL13RA2, IL2, IL2RA, IL2RG, IL4, IL4R, IRS2, ITGAX, JAK1,
JAK3, KATNIP, LY75, MPL, NMB, PIK3CD, PLOD2, PNOC, POU2AF1, RETNLB, RFXANK, RNASE3, SP2, SRSF3, STAT6, TCHH, TIRAP, TLR1, TNFRSF13C, UBN1, YTHDC1, YWHAZ, ZFP36L1
